oral region epithelium
Mus musculus, Alliance of Genome Resources curated wild-type expression

Identifier: EMAPA:16839
Parent terms: is a alimentary system epithelium; part of oral region
Child terms with annotated genes: palatal shelf epithelium (213); maxillary process epithelium (15); primary palate epithelium (40); parotid gland epithelium (8); oral epithelium (591); palate epithelium (45); salivary gland epithelium (94); jaw epithelium (567); palatal rugae epithelium (21); hard palate palatal rugae epithelium (17); jaw primordium epithelium (93); mandibular process epithelium (44)
Aspect: anatomical structure
Further genes annotated only to more specific terms: 1054

Genes expressed here (41):
- Ascl5 (achaete-scute family bHLH transcription factor 5): (TS20, immunohistochemistry) PMID:30504223
- Bmp2 (bone morphogenetic protein 2): (TS20, knock-in reporter) PMID:29198724; (TS20, RNA in situ) PMID:7577436
- Bmp4 (bone morphogenetic protein 4): (TS17, RNA in situ) PMID:18572160
- Bmp7 (bone morphogenetic protein 7): (TS20, knock-in reporter) PMID:19563471; (TS21, knock-in reporter) PMID:19563471; 4 more
- Ctnnb1 (catenin beta 1): (TS20, immunohistochemistry) PMID:8950514
- Dmrt2 (doublesex and mab-3 related transcription factor 2): (TS20, RNA in situ) PMID:35831953
- Dsc3 (desmocollin 3): (TS19, RNA in situ) PMID:35831953
- Dsp (desmoplakin): (TS20, immunohistochemistry) PMID:8950514
- Fgf20 (fibroblast growth factor 20): (TS17, RNA in situ) PMID:22833125; (TS19, RNA in situ) PMID:22833125
- Fgf8 (fibroblast growth factor 8): (TS18, RNA in situ) PMID:21924961; (TS16, RNA in situ) PMID:21924961; 2 more
- Fgfbp1 (fibroblast growth factor binding protein 1): (TS24, immunohistochemistry) PMID:11819092; (TS16, immunohistochemistry) PMID:11819092; 2 more
- Frg1 (FSHD region gene 1): (TS17, immunohistochemistry) PMID:27234941
- Hmga2 (high mobility group AT-hook 2): (TS22, immunohistochemistry) PMID:30654938; (TS21, immunohistochemistry) PMID:30654938
- Hoxc5 (homeobox C5): (TS27, immunohistochemistry) PMID:26718736
- Hoxc6 (homeobox C6): (TS27, immunohistochemistry) PMID:26718736
- Id1 (inhibitor of DNA binding 1, HLH protein): (TS20, RNA in situ) PMID:7637581
- Irx1 (Iroquois homeobox 1): (TS18, RNA in situ) PMID:35831953; (TS17, RNA in situ) PMID:35831953
- Isl1 (ISL1 transcription factor, LIM/homeodomain): (TS17, RNA in situ) PMID:18572160
- Lgr4 (leucine-rich repeat-containing G protein-coupled receptor 4): (TS17, RNA in situ) PMID:24616052
- Lgr6 (leucine-rich repeat-containing G protein-coupled receptor 6): (TS17, RNA in situ) PMID:24616052
- Mapk1 (mitogen-activated protein kinase 1): (TS27, immunohistochemistry) PMID:26718736
- Mapk3 (mitogen-activated protein kinase 3): (TS27, immunohistochemistry) PMID:26718736
- Mir205 (microRNA 205): (TS17, RNA in situ) PMID:22753148
- Mmp2 (matrix metallopeptidase 2): (TS22, RNA in situ) PMID:9108368
- Nr3c1 (nuclear receptor subfamily 3, group C, member 1): (TS23, RNA in situ) PMID:8071426
- Ntrk2 (neurotrophic tyrosine kinase, receptor, type 2): (TS19, RNA in situ) PMID:35831953; (TS18, RNA in situ) PMID:35831953
- Pax9 (paired box 9): (TS17, RNA in situ) PMID:18572160
- Pcna (proliferating cell nuclear antigen): (TS27, immunohistochemistry) PMID:26718736
- Pitx2 (paired-like homeodomain transcription factor 2): (TS17, RNA in situ) PMID:35831953; (TS18, RNA in situ) PMID:35831953; 1 more
- Ptch2 (patched 2): (TS20, RNA in situ) PMID:34979374; (TS22, RNA in situ) PMID:34979374; 2 more
- Rreb1 (ras responsive element binding protein 1): (TS22, RNA in situ) PMID:34897389
- Rtl3 (retrotransposon Gag like 3): (TS18, RNA in situ) PMID:35831953
- Rxfp1 (relaxin/insulin-like family peptide receptor 1): (TS18, RNA in situ) PMID:35831953
- Sema3f (sema domain, immunoglobulin domain (Ig), short basic domain, secreted, (semaphorin) 3F): (TS18, immunohistochemistry) PMID:21924961; (TS16, immunohistochemistry) PMID:21924961
- Shh (sonic hedgehog signaling molecule): (TS21, RNA in situ) PMID:17376812
- Sox11 (SRY (sex determining region Y)-box 11): (TS17, RNA in situ) PMID:26864488
- Sox14 (SRY (sex determining region Y)-box 14): (TS17, RNA in situ) PMID:26864488
- Sox2 (SRY (sex determining region Y)-box 2): (TS17, RNA in situ) PMID:26864488
- Sox4 (SRY (sex determining region Y)-box 4): (TS17, RNA in situ) PMID:26864488
- Tjp1 (tight junction protein 1): (TS20, immunohistochemistry) PMID:8950514
- Wnt4 (WNT family member 4): (TS21, RNA in situ) PMID:19598129; (TS22, RNA in situ) PMID:19598129; 1 more
